Coexpression Predicted GO Cellular Component 2018
Organism: Caenorhabditis elegans
Source: WormEnrichr
Each entry lists genes predicted for the term from their co-expression with genes already linked to it.

nucleus (GO:0005634): cyk-4, hcp-6, zen-4
RNA polymerase II transcription factor complex (GO:0090575): mrg-1, rfc-3, pcn-1, sut-6, mis-12, hel-1, lin-53
centriole (GO:0005814): wapl-1, isw-1, fbxl-2, zen-4
nuclear lumen (GO:0031981): pig-1, mes-4
nuclear ubiquitin ligase complex (GO:0000152): rfc-3, dscc-1, sas-5, plk-1, lin-54, zen-4
